meiotic recombination checkpoint signaling
Dictyostelium discoideum, Gene Ontology annotations

A signaling process that contributes to a meiotic recombination checkpoint, that acts during late prophase I (pachytene) and prevents segregation of homologous chromosomes until recombination is completed, ensuring proper distribution of the genetic material to the gametes.

Identifier: GO:0051598
Synonyms: meiotic recombination checkpoint; pachytene checkpoint; signal transduction involved in meiotic recombination checkpoint
Parent terms: is a meiotic cell cycle checkpoint signaling; is a negative regulation of meiotic nuclear division
Aspect: biological process
Evidence codes: IBA biological aspect of ancestor

Genes annotated directly (1):
- DDB_G0279111 (AAA ATPase domain-containing protein): involved in, IBA
